Organism: Homo sapiens
Source: miEAA, GO Annotations indirect mature

microRNAs (515):
hsa-miR-124-3p, hsa-miR-4480, hsa-let-7f-5p, hsa-let-7a-5p, hsa-miR-9-3p, hsa-miR-186-5p, hsa-miR-5689, hsa-miR-3620-5p, hsa-miR-4263, hsa-miR-5698, hsa-miR-589-5p, hsa-miR-4764-3p, hsa-miR-149-3p, hsa-miR-5003-3p, hsa-miR-4492, hsa-miR-711, hsa-miR-6791-3p, hsa-miR-4284, hsa-miR-6715b-5p, hsa-miR-15b-5p, hsa-miR-6835-5p, hsa-miR-2276-3p, hsa-miR-3975, hsa-miR-576-3p, hsa-miR-4740-5p,
hsa-miR-1304-5p, hsa-miR-6502-3p, hsa-miR-22-3p, hsa-miR-320c, hsa-miR-6812-5p, hsa-miR-362-3p, hsa-miR-193a-3p, hsa-miR-15a-5p, hsa-miR-6870-5p, hsa-miR-6765-5p, hsa-miR-30c-5p, hsa-miR-193b-3p, hsa-miR-4650-3p, hsa-miR-4429, hsa-miR-18a-3p, hsa-miR-6838-5p, hsa-miR-1298-5p, hsa-miR-219b-5p, hsa-miR-7108-5p, hsa-miR-6783-3p, hsa-miR-6752-5p, hsa-miR-1193, hsa-miR-20b-5p, hsa-miR-4783-3p, hsa-miR-5001-5p,
hsa-miR-7106-5p, hsa-miR-4649-3p, hsa-let-7g-5p, hsa-miR-3613-3p, hsa-miR-6787-3p, hsa-miR-4329, hsa-miR-767-3p, hsa-miR-532-3p, hsa-miR-4295, hsa-miR-3612, hsa-miR-6796-3p, hsa-miR-519d-3p, hsa-miR-5090, hsa-miR-1827, hsa-miR-665, hsa-miR-5196-5p, hsa-miR-145-5p, hsa-miR-372-3p, hsa-miR-130a-3p, hsa-miR-5011-5p, hsa-miR-302c-5p, hsa-miR-3974, hsa-miR-4301, hsa-miR-6734-3p, hsa-miR-6859-3p,
hsa-miR-4793-3p, hsa-miR-1275, hsa-miR-6823-5p, hsa-miR-4695-3p, hsa-miR-1323, hsa-miR-342-5p, hsa-miR-4684-5p, hsa-miR-548s, hsa-miR-3614-5p, hsa-miR-873-3p, hsa-miR-197-5p, hsa-miR-6756-5p, hsa-miR-17-5p, hsa-miR-4755-5p, hsa-miR-140-3p, hsa-miR-642a-5p, hsa-miR-603, hsa-miR-6071, hsa-miR-4723-5p, hsa-miR-455-3p, hsa-miR-4730, hsa-miR-5089-5p, hsa-miR-1278, hsa-miR-4728-5p, hsa-miR-2467-3p,
hsa-miR-892b, hsa-miR-106a-3p, hsa-miR-421, hsa-miR-3689a-3p, hsa-miR-6857-3p, hsa-miR-6765-3p, hsa-miR-4318, hsa-miR-1910-3p, hsa-miR-4638-5p, hsa-miR-4665-5p, hsa-miR-1273h-5p, hsa-miR-548h-3p, hsa-miR-6499-3p, hsa-miR-4485-5p, hsa-miR-7154-3p, hsa-miR-449b-3p, hsa-miR-651-3p, hsa-miR-5195-3p, hsa-miR-502-3p, hsa-miR-302b-3p, hsa-miR-1976, hsa-miR-4714-3p, hsa-miR-2467-5p, hsa-miR-3116, hsa-miR-92a-2-5p,
hsa-miR-1207-3p, hsa-miR-497-5p, hsa-miR-6832-3p, hsa-miR-513a-5p, hsa-miR-6876-5p, hsa-miR-663a, hsa-miR-6831-5p, hsa-miR-23b-5p, hsa-miR-675-5p, hsa-miR-6751-5p, hsa-miR-7153-3p, hsa-miR-3926, hsa-let-7d-5p, hsa-miR-708-5p, hsa-miR-484, hsa-miR-199b-5p, hsa-miR-185-5p, hsa-miR-4656, hsa-miR-1228-3p, hsa-miR-4272, hsa-miR-4323, hsa-miR-4269, hsa-miR-205-5p, hsa-miR-324-5p, hsa-miR-6793-3p,
hsa-miR-379-5p, hsa-miR-6747-3p, hsa-miR-937-5p, hsa-miR-580-5p, hsa-miR-6886-3p, hsa-miR-302d-3p, hsa-miR-661, hsa-miR-6850-5p, hsa-miR-3159, hsa-miR-30b-3p, hsa-miR-4320, hsa-miR-4251, hsa-miR-153-5p, hsa-miR-485-5p, hsa-miR-504-3p, hsa-miR-4476, hsa-miR-504-5p, hsa-miR-3065-5p, hsa-miR-4773, hsa-miR-370-5p, hsa-miR-6807-5p, hsa-miR-125b-5p, hsa-miR-6727-3p, hsa-miR-6829-3p, hsa-miR-3672,
hsa-miR-6858-5p, hsa-miR-764, hsa-miR-6859-5p, hsa-miR-92a-3p, hsa-miR-4789-5p, hsa-miR-941, hsa-miR-10a-5p, hsa-miR-4722-5p, hsa-miR-2681-5p, hsa-miR-6516-3p, hsa-miR-335-5p, hsa-miR-6872-3p, hsa-miR-197-3p, hsa-miR-4279, hsa-miR-6752-3p, hsa-miR-3130-3p, hsa-miR-3529-5p, hsa-miR-8064, hsa-miR-373-3p, hsa-miR-6893-5p, hsa-miR-4466, hsa-miR-548o-3p, hsa-miR-215-5p, hsa-miR-4695-5p, hsa-miR-4709-5p,
hsa-let-7e-5p, hsa-miR-6506-5p, hsa-miR-3150b-3p, hsa-miR-4447, hsa-miR-3938, hsa-miR-1277-5p, hsa-miR-6842-5p, hsa-miR-4500, hsa-miR-4735-5p, hsa-miR-4674, hsa-miR-19b-3p, hsa-miR-1227-3p, hsa-miR-4430, hsa-miR-1250-3p, hsa-miR-3925-3p, hsa-miR-106a-5p, hsa-miR-24-3p, hsa-miR-3934-5p, hsa-miR-4794, hsa-miR-195-5p, hsa-miR-186-3p, hsa-miR-6511a-5p, hsa-miR-4689, hsa-miR-6787-5p, hsa-miR-4436a,
hsa-miR-8055, hsa-miR-6134, hsa-miR-3671, hsa-miR-548z, hsa-miR-588, hsa-miR-4525, hsa-miR-520g-3p, hsa-miR-6778-5p, hsa-miR-4474-3p, hsa-miR-520c-3p, hsa-miR-544a, hsa-miR-1343-3p, hsa-miR-7153-5p, hsa-miR-7158-3p, hsa-miR-6799-5p, hsa-miR-4753-5p, hsa-miR-20a-5p, hsa-miR-516a-3p, hsa-miR-155-5p, hsa-miR-6853-3p, hsa-miR-5009-5p, hsa-miR-6780a-5p, hsa-miR-4741, hsa-miR-6077, hsa-miR-3978,
hsa-miR-4268, hsa-miR-1304-3p, hsa-miR-520a-3p, hsa-miR-4634, hsa-miR-590-3p, hsa-miR-5572, hsa-miR-3143, hsa-miR-5701, hsa-miR-3170, hsa-miR-7110-5p, hsa-miR-1286, hsa-miR-762, hsa-miR-3136-3p, hsa-miR-4644, hsa-miR-938, hsa-miR-519e-5p, hsa-miR-6737-5p, hsa-miR-6894-5p, hsa-miR-302e, hsa-miR-4325, hsa-miR-6750-3p, hsa-miR-6775-5p, hsa-miR-3689c, hsa-miR-1587, hsa-miR-744-5p,
hsa-miR-146a-5p, hsa-miR-6758-5p, hsa-miR-652-3p, hsa-miR-6789-3p, hsa-miR-6785-5p, hsa-miR-4258, hsa-miR-7977, hsa-miR-4499, hsa-miR-216b-3p, hsa-miR-4722-3p, hsa-miR-4257, hsa-miR-520e-3p, hsa-miR-6829-5p, hsa-miR-122-3p, hsa-miR-5188, hsa-miR-4716-5p, hsa-miR-1247-3p, hsa-miR-150-5p, hsa-miR-765, hsa-miR-6828-3p, hsa-miR-5000-3p, hsa-miR-3139, hsa-miR-940, hsa-miR-320a-3p, hsa-miR-1825,
hsa-miR-3156-3p, hsa-miR-4781-3p, hsa-miR-3188, hsa-miR-1908-5p, hsa-miR-7107-5p, hsa-miR-653-3p, hsa-miR-302f, hsa-miR-6864-3p, hsa-miR-190a-3p, hsa-miR-99a-5p, hsa-miR-4645-5p, hsa-miR-2277-3p, hsa-miR-6856-5p, hsa-miR-526b-3p, hsa-miR-625-5p, hsa-miR-124-5p, hsa-miR-4672, hsa-miR-320d, hsa-miR-26b-5p, hsa-miR-7114-5p, hsa-miR-6883-5p, hsa-miR-4498, hsa-miR-3187-3p, hsa-miR-6736-3p, hsa-miR-6786-3p,
hsa-miR-4709-3p, hsa-miR-6738-3p, hsa-miR-4496, hsa-miR-4306, hsa-let-7i-5p, hsa-miR-424-5p, hsa-miR-1233-5p, hsa-miR-4715-3p, hsa-miR-6516-5p, hsa-miR-125a-3p, hsa-miR-3927-3p, hsa-miR-1234-3p, hsa-miR-6855-5p, hsa-miR-5010-5p, hsa-miR-4267, hsa-miR-607, hsa-miR-122-5p, hsa-miR-146b-5p, hsa-miR-93-5p, hsa-let-7b-5p, hsa-miR-377-5p, hsa-miR-1252-5p, hsa-miR-4524a-3p, hsa-miR-505-3p, hsa-miR-3939,
hsa-miR-4530, hsa-miR-148b-3p, hsa-miR-3125, hsa-miR-548bb-3p, hsa-miR-378a-3p, hsa-miR-320e, hsa-miR-6892-3p, hsa-miR-203b-3p, hsa-miR-5006-3p, hsa-miR-6730-5p, hsa-miR-520b-3p, hsa-miR-4458, hsa-miR-199a-5p, hsa-miR-6779-5p, hsa-miR-383-3p, hsa-miR-877-3p, hsa-miR-8057, hsa-miR-103b, hsa-miR-98-5p, hsa-miR-3174, hsa-miR-302c-3p, hsa-miR-320b, hsa-miR-4768-3p, hsa-miR-520h, hsa-miR-6836-3p,
hsa-miR-8058, hsa-miR-4784, hsa-miR-3692-5p, hsa-miR-106b-5p, hsa-miR-3135b, hsa-miR-4435, hsa-miR-8083, hsa-miR-3649, hsa-miR-6086, hsa-miR-501-3p, hsa-miR-5739, hsa-let-7c-5p, hsa-miR-576-5p, hsa-miR-4439, hsa-miR-548d-3p, hsa-miR-5580-5p, hsa-miR-192-5p, hsa-miR-4775, hsa-miR-4643, hsa-miR-2276-5p, hsa-miR-676-5p, hsa-miR-423-3p, hsa-miR-6890-3p, hsa-miR-6832-5p, hsa-miR-6731-5p,
hsa-miR-329-3p, hsa-miR-7162-5p, hsa-miR-1206, hsa-miR-4472, hsa-miR-619-5p, hsa-miR-3194-3p, hsa-miR-6758-3p, hsa-miR-520d-3p, hsa-miR-1911-3p, hsa-miR-16-5p, hsa-miR-4795-5p, hsa-miR-10b-5p, hsa-miR-6124, hsa-miR-766-5p, hsa-miR-6847-3p, hsa-miR-580-3p, hsa-miR-6814-5p, hsa-miR-5001-3p, hsa-miR-3529-3p, hsa-miR-6840-3p, hsa-miR-4747-5p, hsa-miR-3132, hsa-miR-3611, hsa-miR-6768-3p, hsa-miR-664a-5p,
hsa-miR-6884-5p, hsa-miR-211-5p, hsa-miR-3689b-3p, hsa-miR-1257, hsa-miR-3652, hsa-miR-33a-5p, hsa-miR-1307-3p, hsa-miR-3666, hsa-miR-25-5p, hsa-miR-5582-5p, hsa-miR-6768-5p, hsa-miR-130b-3p, hsa-miR-2115-5p, hsa-miR-204-5p, hsa-miR-130b-5p, hsa-miR-6812-3p, hsa-miR-3147, hsa-miR-103a-3p, hsa-miR-4529-5p, hsa-miR-766-3p, hsa-miR-4446-3p, hsa-miR-302a-3p, hsa-miR-4635, hsa-miR-921, hsa-miR-8485,
hsa-miR-6825-5p, hsa-miR-340-5p, hsa-miR-4675, hsa-miR-6869-5p, hsa-miR-6090, hsa-miR-4448, hsa-miR-4707-3p, hsa-miR-3941, hsa-miR-4324, hsa-miR-6778-3p, hsa-miR-4740-3p, hsa-miR-301b-3p, hsa-miR-7159-5p, hsa-miR-409-3p, hsa-miR-3916, hsa-miR-7847-3p, hsa-miR-6766-5p, hsa-miR-6881-5p, hsa-miR-149-5p, hsa-miR-4772-3p, hsa-miR-3136-5p, hsa-miR-4293, hsa-miR-6741-3p, hsa-miR-454-3p, hsa-miR-6862-5p,
hsa-miR-548ac, hsa-miR-1281, hsa-miR-6836-5p, hsa-miR-6803-5p, hsa-miR-5088-3p, hsa-miR-193b-5p, hsa-miR-218-5p, hsa-miR-335-3p, hsa-miR-623, hsa-miR-6819-5p, hsa-miR-301a-3p, hsa-miR-6808-5p, hsa-miR-6760-5p, hsa-miR-34a-5p, hsa-miR-3190-5p, hsa-miR-4673, hsa-miR-6069, hsa-miR-943, hsa-miR-8085, hsa-miR-28-5p, hsa-miR-516b-3p, hsa-miR-494-3p, hsa-miR-4261, hsa-miR-6772-3p, hsa-miR-1972,
hsa-miR-646, hsa-miR-5587-5p, hsa-miR-6132, hsa-miR-7155-3p, hsa-miR-7151-3p, hsa-miR-4803, hsa-miR-7111-5p, hsa-miR-4664-5p, hsa-miR-515-5p, hsa-miR-650, hsa-miR-4253, hsa-miR-6728-3p, hsa-miR-5580-3p, hsa-miR-4533, hsa-miR-4701-5p

microRNA set: FAD binding (GO:0071949)
